ITGB1 (Homo sapiens): relations recorded in MSigDB transcription factor motif sets

ITGB1 has its expression controlled by ETS2; SP1; TEAD1.